pyrimidine nucleoside metabolic process
Danio rerio, Gene Ontology annotations

The chemical reactions and pathways involving any pyrimidine nucleoside, one of a family of organic molecules consisting of a pyrimidine base covalently bonded to ribose (a ribonucleoside) or deoxyribose (a deoxyribonucleoside).

Identifier: GO:0006213
Synonyms: pyrimidine nucleoside metabolism
Parent terms: is a nucleoside metabolic process; is a pyrimidine-containing compound metabolic process
Child terms with annotated genes: pyrimidine deoxyribonucleoside metabolic process (1); pyrimidine ribonucleoside metabolic process (2); pyrimidine nucleoside biosynthetic process (1); pyrimidine nucleoside catabolic process (2)
Aspect: biological process
Evidence codes: IEA electronic annotation

Genes annotated directly (1):
- tymp (thymidine phosphorylase): involved in, IEA

Further genes annotated to more specific terms (2):
cdaa, upp1
